facial muscle spasm
Mus musculus, Mouse Genome Informatics, Mammalian Phenotype annotations of single-gene genotypes

sudden, repetitive, nonrhythmic motor movements (spasms) involving the muscles of the face; common types of facial spasms include rapid, repetitive squinting or blinking, grimacing, mouth twitching, and nose twitching

Identifier: MP:0030143
Synonyms: cramping of the facial muscles; facial spasms; facial tics; jerking of the facial muscles; mimic spasms; spasms of the facial muscles
Parent terms: is a muscle spasm; is a abnormal facial muscle physiology

Genes whose perturbation gives this phenotype (2):
- Cacnb4 (calcium channel, voltage-dependent, beta 4 subunit): Cacnb4<lh>/Cacnb4<lh> PMID:12223573
- Cstb (cystatin B): Cstb<tm1Rm>/Cstb<tm1Rm> PMID:9806543
